GO term: positive regulation of mitotic cell cycle spindle assembly checkpoint
Species: Schizosaccharomyces pombe
Database: Gene Ontology annotations
Description: Any process that increases the rate, frequency, or extent of the mitotic cell cycle spindle assembly checkpoint, a cell cycle checkpoint that delays the metaphase/anaphase transition of a mitotic nuclear division until the spindle is correctly assembled and chromosomes are attached to the spindle.
Identifier: GO:0090267
Parent terms: is a positive regulation of cell cycle process; is a positive regulation of spindle checkpoint; is a regulation of mitotic cell cycle spindle assembly checkpoint
Regulates: positively regulates mitotic spindle assembly checkpoint signaling
Aspect: biological process
Evidence codes: IMP mutant phenotype

Genes annotated directly (1):
- ark1 (aurora kinase): involved in, IMP PMID:19592249; IMP PMID:22825872
